Relations of Homo sapiens CDH15 in curated interaction databases, through Pathway Commons

CDH15 interacts with ARVCF (BioGRID/HPRD) [PMID 11058098]; BOC (BioGRID/HPRD) [PMID 12634428]; BRD4 (BioGRID) [PMID 31753913]; BRPF3 (BioGRID) [PMID 31753913]; CDH7 (HPRD) [PMID 10861224]; CDH9 (HPRD) [PMID 10861224]; CDON (BioGRID/HPRD) [PMID 12634428]; CTNNA1 (HPRD) [PMID 9168809]; CTNNB1 (HPRD) [PMID 9545347]; DET1 (BioGRID) [PMID 37689310]; GNA12 (BioGRID/HPRD) [PMID 11136230]; HNRNPL (BioGRID) [PMID 28611215]; JUP (HPRD) [PMID 9168809]; SGTA (IntAct/BioGRID) [PMID 25416956, 32296183]; SGTB (IntAct/BioGRID) [PMID 32296183]; SP110 (BioGRID) [PMID 31753913]; TAX1BP3 (BioGRID) [PMID 33961781]; UBQLN2 (IntAct/BioGRID) [PMID 32296183].